Gene set: ZNF576
Species: Homo sapiens
Database: Enrichr library BioPlex 2017
Set type: proteins that physically interact with the named protein or belong to its complex
Resource: http://bioplex.hms.harvard.edu/

Genes (12):
- POGZ (pogo transposable element derived with ZNF domain)
- ZNF446 (zinc finger protein 446)
- PDLIM7 (PDZ and LIM domain 7)
- ZBTB10 (zinc finger and BTB domain containing 10)
- LIMD1 (LIM domain containing 1)
- UPF1 (UPF1 RNA helicase and ATPase)
- ZBTB33 (zinc finger and BTB domain containing 33)
- ZNF618 (zinc finger protein 618)
- RBBP6 (RB binding protein 6, ubiquitin ligase)
- ZBED1 (zinc finger BED-type containing 1)
- AJUBA (ajuba LIM protein)
- ZBTB40 (zinc finger and BTB domain containing 40)
